# vasculitis

Organism: Homo sapiens
Source: Harmonizome dataset DISEASES Experimental Gene-Disease Association Evidence Scores
Set type: disease
Association: gene-disease associations by integrating evidence from experimental studies
Measurement: genetic association by data aggregation from genome-wide association and other genetic association studies

A vascular disease that is characterized by inflammation of the blood vessels. (Human Disease Ontology, DOID_865)

Genes (26):
ABO, F5, F11, FGG, NME7, BLK, ITPKC, CNTN6, OTUD7A, SUSD1, HLA-DOB, SV2C, FCGR2A, MIA, CENPU, CD40, TECRL, MED30, NAALADL2, DAB1, PELI1, ZFHX3, IGHV2-70, BTBD1, MRPS22,
PPM1L
